Set: nuclear chromosome segregation
Species: Homo sapiens
Database: Harmonizome dataset GO Biological Process Annotations 2023
Link: http://amigo.geneontology.org/amigo/term/GO_0098813
Set type: biological process
Association: gene-biological process associations from curated gene annotations
Measurement: association by literature curation

Genes (17):
- SPICE1 (spindle and centriole associated protein 1)
- KLHDC8B (kelch domain containing 8B)
- MAP1S (microtubule associated protein 1S)
- KIF2B (kinesin family member 2B)
- CENPE (centromere protein E)
- TOP2A (DNA topoisomerase II alpha)
- KIF22 (kinesin family member 22)
- INCENP (inner centromere protein)
- GEM (GTP binding protein overexpressed in skeletal muscle)
- CENPF (centromere protein F)
- NDC80 (NDC80 kinetochore complex component)
- LATS1 (large tumor suppressor kinase 1)
- TRAPPC12 (trafficking protein particle complex subunit 12)
- KIF2C (kinesin family member 2C)
- CENPQ (centromere protein Q)
- TOP2B (DNA topoisomerase II beta)
- SACK1D (scaffolding CK1 anchoring protein D)
